Decreased circulating apolipoprotein B concentration
Homo sapiens, Human Phenotype Ontology gene annotations

The concentration of apolipoprotein B in the blood circulation is below the lower limit of normal.

Identifier: HP:0034075
Parent terms: is a Decreased circulating apolipoprotein concentration

Genes with this phenotype in their diseases (1):
- CCT5 (chaperonin containing TCP1 subunit 5): hereditary sensory and autonomic neuropathy with spastic paraplegia (OMIM:256840, 2/2)

Genes in whose patients this phenotype was looked for and not seen (1):
- APOA2 (apolipoprotein A2): (OMIM:621417, 0/2)
